# inorganic diphosphate phosphatase activity

Organism: Candidozyma auris
Source: Gene Ontology annotations
Aspect: molecular function
Evidence codes: IEA electronic annotation

Catalysis of the reaction: diphosphate + H2O = H+ + 2 phosphate.

Genes annotated directly: enables, IEA (4):
- B9J08_002070
- B9J08_003993
- CJI97_000499
- CJI97_005604

Identifier: GO:0004427
Synonyms: inorganic diphosphatase activity
Parent terms: is a pyrophosphatase activity
